GO term: translation repressor activity
Species: Sus scrofa
Database: Gene Ontology annotations
Description: Antagonizes ribosome-mediated translation of mRNA into a polypeptide.
Identifier: GO:0030371
Parent terms: is a translation regulator activity
Child terms with annotated genes: mRNA regulatory element binding translation repressor activity (9)
Aspect: molecular function
Evidence codes: IBA biological aspect of ancestor; IEA electronic annotation

Genes annotated directly (4):
- EIF4EBP1 (eukaryotic translation initiation factor 4E binding protein 1): enables, IBA
- EIF4EBP3 (eukaryotic translation initiation factor 4E binding protein 3): enables, IBA
- PAIP2B (poly(A) binding protein interacting protein 2B): enables, IBA
- PAIP2 (poly(A) binding protein interacting protein 2): enables, IBA; IEA

Genes annotated directly: enables, IEA (7):
SERBP1 SAMD4A IFRD2 SAMD4B TRIM71 EIF4EBP2 FMR1

Further genes annotated to more specific terms (7):
- CPEB4 (cytoplasmic polyadenylation element binding protein 4)
- ZFP36L1 (ZFP36 ring finger protein like 1)
- TYMS (thymidylate synthetase)
- PURA (purine rich element binding protein A)
- GIGYF2 (GRB10 interacting GYF protein 2)
- CPEB2 (cytoplasmic polyadenylation element binding protein 2)
- CPEB3 (cytoplasmic polyadenylation element binding protein 3)
